Organism: Mus musculus
Source: UniBind robust binding sites (part 6 of 7)
Method: ChIP-seq peaks with a well-placed motif match, within 1000 bases of a transcription start site; from most of the collection's experiments

Genes with a site, most supported first, continued:
Gm26597, 2210417A02Rik, Brca2, N4bp2l1, Pds5b, ENSMUSG00000106734, Sgce, Peg10, Gm20619, Samtor, Foxp2, Cav2, Flnc, Strip2, ENSMUSG00000095989, Zc3hc1, Klhdc10, Gm14528, ENSMUSG00000099073, Gm44296, Gm43800, Gm13844, Mkln1, Mkln1os, Plxna4os1,
Slc35b4, Akr1b1, Wdr91, Nup205, 1700065J11Rik, Creb3l2, 1700025N23Rik, Gm26008, Dennd2a, Braf, Trbv2, Trbv31, Epha1, Tcaf2, Ezh2, Zfp786, Atp6v0e2, 1700026J14Rik, Rarres2, Gm5111, Gm45021, Zfp775, Gimap4, Gpnmb, Tra2a,
Npy, ENSMUSG00000086427, Tril, ENSMUSG00000108060, Prr15, Plekha8, Gm44073, Ppm1k, Ccser1, Ndnf, Prdm5, ENSMUSG00000085689, Gm31520, Gm4761, Tacstd2, Rmnd5a, Sftpb, Tcf7l1, Dnah6, ENSMUSG00000107440, ENSMUSG00000109556, Gm32591, 2310069B03Rik, Rtkn, Actg2,
Paip2b, ENSMUSG00000072950, Spr-ps1, Add2, Tia1, Gm28719, H1f10, Gm5577, ENSMUSG00000106591, Rpn1, Chst13, Zxdc, ENSMUSG00000107397, ENSMUSG00000108574, ENSMUSG00000087317, ENSMUSG00000045095, Frmd4b, Prok2, Ppp4r2, Gm44439, Sumf1, Bhlhe40, ENSMUSG00000100219, Rpusd3, Gm43963,
Raf1, ENSMUSG00000107994, Gm44206, Washc2, 9530062K07Rik, Zfp637, Pex26, Usp18, Gm22724, Lrrc23, P3h3, Pianp, Iffo1, Vwf, 9330179D12Rik, Gm44190, ENSMUSG00000107946, Gm44067, ENSMUSG00000079295, Olr1, Gabarapl1, ENSMUSG00000097675, Klra17, Klra2, Gm18688,
Gm17088, Mansc1, Lockd, Fam234b, H4c16, Gm43969, Cmas, Gm31108, ENSMUSG00000107802, Kras, Gm15706, ENSMUSG00000085414, Gm17216, Etfbkmt, Bicd1, Prkcg, Cacng8, Gm9567, Mir935, Rps9, Pira2-ps1, Pira13, ENSMUSG00000083309, Rdh13, Gm15494,
Tnnt1, Dnaaf3, Kmt5c, Gm24537, Zfp784, Ccdc106, Zfp667, Zfp551, 1810019N24Rik, Trim28, ENSMUSG00000109830, Napa, Bbc3, Tmem160, Gm29442, Ppp5c, Mypop, Ppm1n, Ppp1r13l, Exoc3l2, Cblc, Gm16184, Zfp112, Ethe1, Zfp575,
B3gnt8, Coq8b, Prx, Hipk4, Eid2, Gm44699, Actn4, Spred3, Dpf1, Wdr87, Zfp260, Zfp382, ENSMUSG00000109467, Proser3, Mir9769, Haus5, Gm21982, Gm44662, Lsm14a, ENSMUSG00000108732, ENSMUSG00000086631, Kctd15, Gm33989, ENSMUSG00000070606, ENSMUSG00000109111,
Fcgrt, Kash5, Rpl14-ps1, Kcna7, Tulp2, 0610005C13Rik, Rasip1, Emp3, Nomo1, Kcnc1, Gm45628, Misfa, Mrgprx3-ps, Gm2788, ENSMUSG00000108950, Nav2, Slc6a5, Svip, Gm44937, ENSMUSG00000094923, E030018B13Rik, Gm32633, Mir6416, Gm20457, Tars3,
Aldh1a3, Lysmd4, 1700112J16Rik, Mctp2, ENSMUSG00000069196, Klhl25, Anpep, Gm44967, ENSMUSG00000109401, Gm45867, Gm44723, Gm44826, Rab30, ENSMUSG00000074024, Gm15413, Rsf1, B3gnt6, Lrrc32, Gm44975, Mogat2, Gm18943, Lipt2, Atg16l2, ENSMUSG00000110195, Art2b,
Gm45319, Art5, Gm45687, Trim12a, Gm15133, Fhip1b, Dnhd1, Tpp1, ENSMUSG00000086414, Gvin2, Gvin1, Cyb5r2, Nlrp10, Lmo1, Bmal1, Gm15994, A730082K24Rik, Gm45153, Gm25217, Ldaf1, ENSMUSG00000109445, Igsf6, Gm44663, Aqp8, Nfatc2ip,
Gm21984, Mvp, Dctpp1, ENSMUSG00000090460, Srcap, 1700008J07Rik, Ctf1, Trim72, ENSMUSG00000108381, Itgam, ENSMUSG00000108596, ENSMUSG00000084964, Hmx3, Gm10584, Chst15, ENSMUSG00000108858, Gm15582, ENSMUSG00000050066, Bnip3, Or12j3, Ifitm3, Ifitm6, Gm10575, Krtap5-25, Krtap5-4,
Lsp1, Tnnt3, Kcnq1, Kcnq1ot1, Phlda2, Tnfrsf23, Ano1, Fgf3, Ccnd1, Saxo5, Zfp358, Fcor, Gm39121, Gm36956, Tnfsf13b, Irs2, Gm45592, Lamp1, Tfdp1, Rasa3, Upf3a, ENSMUSG00000098322, Nek3, Vdac3, Gm45555,
Gpat4, ENSMUSG00000103925, Adam9, Fgfr1, Hgsnat, Gm45411, 2310008N11Rik, Zfp703, Rnf122, Nrg1, LOC139432820, Gm9951, ENSMUSG00000110178, Gm8291, Mfhas1, Cldn23, Prag1, Trmt9b, Msr1, B430010I23Rik, Gm16192, Asah1, Gm45253, ENSMUSG00000100706, ENSMUSG00000110289,
Sh3rf1, Sh2d4a, Lpl, Atp6v1b2, Slc18a1, Lzts1, Nr2c2ap, Klhl26, Pgpep1, Jund, ENSMUSG00000080058, Gm3336, Ushbp1, Abhd8, Cyp4f18, Hsh2d, Gm39197, ENSMUSG00000083922, Sin3b, Hmgxb4, Rasd2, Nr3c2, Lsm6, Gm8079, ENSMUSG00000094594,
Gypa, Gm45538, Rnf150, Rfx1, C330011M18Rik, Gm37352, ENSMUSG00000003812, Orc6, Vps35, Gpt2, ENSMUSG00000098439, Siah1a, ENSMUSG00000074178, Rps13-ps1, Cyld, Irx3, ENSMUSG00000046413, Gm36670, Mmp2, Mt3, Gm15890, Cx3cl1, Cdh5, ENSMUSG00000110630, Ca7,
ENSMUSG00000099465, Hsf4, Plekhg4, Ctcf, Cenpt, Mir7074, Zfp90, ENSMUSG00000054069, Cdh3, Gm38042, Phlpp2, Gm17344, Aars1, Gm20694, Mphosph6, ENSMUSG00000074065, Usp10, ENSMUSG00000092329, Gm15684, Clmb, Irf8, Foxc2, Banp, Gm27011, Mvd,
Snai3, Rnf166, Ctu2, Fam89a, Nrp1, Mir1903, Msantd4, Casp1, Casp4, Mmp12, Cep126, Trpc6, Smco4, Shfl, Icam5, Cdkn2d, ENSMUSG00000110915, Qtrt1, Gm16853, Mir199a-1, Tmed1, Carm1, ENSMUSG00000111812, Spc24, Epor,
Rgl3, Zfp810, ENSMUSG00000098940, Gm25346, Acad8, Thyn1, ENSMUSG00000111673, ENSMUSG00000097701, St14, Gm31408, Rpusd4, Sir2l1, Gm25630, ENSMUSG00000094676, Chek1, Robo4, Robo3, Or8g2, Clmp, ENSMUSG00000111511, Sc5d, D630033O11Rik, Nectin1, Cbl, Dpagt1,
H2ax, ENSMUSG00000105072, Gm48853, ENSMUSG00000060380, Gm47230, Scn4b, Sik3, 4930448E22Rik, Gm40518, Nxpe4, ENSMUSG00000063543, Ncam1, Dixdc1, 2310030G06Rik, Mir34b, Mir34c, Arhgap20, Rdx, Slc35f2, Hykk, Etfa, Scaper, Gm7435, Rcn2, ENSMUSG00000074284,
Cyp1a2, Sema7a, Cyp11a1, Cd276, ENSMUSG00000103486, Gm47271, ENSMUSG00000095956, Glce, Mir5133, Dennd4a, Kbtbd13, Rbpms2, Ca12, ENSMUSG00000089450, Gm22145, Fam81a, Myo1e, ENSMUSG00000096160, Gm27255, Prtg, Lysmd2, ENSMUSG00000098888, Gm47430, Senp6, Irak1bp1,
Hmgn3, Gm29054, Gm39384, Elovl4, Dop1a, Gm47620, Zfp949, Bcl2a1d, Gm37560, Bcl2a1b, Gm29094, 4930524O08Rik, Mir6386, Plod2, B430319G15Rik, Xrn1, ENSMUSG00000097777, Gk5, Gm50488, Lrrc78, Foxl2, Foxl2os, Pik3cb, Ppp2r3a, Cdv3,
Nphp3, Gm33054, Gm28305, Dusp7, Abhd14a, Mapkapk3, Gm17041, Gnai2, Camkv, Gm37974, ENSMUSG00000088955, Ip6k1, 4930535L15Rik, Plxnb1, Cspg5, Mir6236, Nbeal2, Gm42470, Prss50, Als2cl, Tmie, ENSMUSG00000089718, Bcl2a1c, Crtap, Ccr4,
Rbms3, Gm17396, Itga9, Myd88, Xylb, Slc22a14, ENSMUSG00000111639, Gm34425, Gm17157, Trak1, Lyzl4, Zbtb47, ENSMUSG00000097820, Gm39465, Tcaim, Limd1, Syp, Praf2, Tbc1d25, Gm14524, Gpr34, ENSMUSG00000093217, Fundc1, Kdm6a, Gm14636,
ENSMUSG00000082855, Jade3, Mir5617, Timp1, Slc25a43, Gm14541, Ube2a, Sowahd, C1galt1c1, Gria3, Elf4, Rtl8a, Rtl8b, Rbmx, Atp11c, Hapstr2, Mtm1, ENSMUSG00000085284, Cd99l2, Cetn2, Nsdhl, L1cam, Rpl10, Pls3, Maged1,
Gspt2, Gdpd2, Dlg3, Pin4, ENSMUSG00000098262, ENSMUSG00000081004, Magt1, Tlr13, Gpr174, Itm2a, Sh3bgrl, Klhl4, Cenpi, Gla, Hnrnph2, Armcx4, B230119M05Rik, Armcx1, Armcx3, Mir7093, Radx, Rnf128, Tbc1d8b, Tsc22d3, Amot,
Tro, Fgd1, Kantr, Usp51, Klf8, Ubqln2, Gm8534, Sh3kbp1, Reps2, Fancb, Mospd2, Gm1720, Tlr7, Rgs20, ENSMUSG00000102706, Pcmtd1, ENSMUSG00000079671, Snord87, Gm15818, Msc, ENSMUSG00000054493, Gm20954, Gm26418, Gm10222, Gm28439,
Gm28438, Khdrbs2, Gm23792, Gm38157, Gm26788, Cfc1, Gm28419, Gm37127, Gm38049, Gm18828, Gm38115, ENSMUSG00000095944, Cracdl, Lyg1, Gm38135, ENSMUSG00000103531, Rfx8, ENSMUSG00000102985, Il1rl1, Fhl2, Gm29247, Col5a2, ENSMUSG00000090682, Gm8326, Slc39a10,
Cavin2, Gm28323, Stat4, Gm28177, Gm18800, Hecw2, Gtf3c3, ENSMUSG00000102642, Satb2, ENSMUSG00000087022, ENSMUSG00000104310, Spats2l, Gm28411, Ica1l, ENSMUSG00000088973, ENSMUSG00000100811, Snora41, Gm26457, ENSMUSG00000105060, Plekhm3, Pth2r, Kansl1l, Gm28497, Gm29113, Ikzf2,
Igfbp5, Cxcr2, Mir1928, Gm37931, Catip, Prkag3, Abcb6, ENSMUSG00000099204, Gm28902, Gm15179, Slc4a3, Mir6352, Pax3, Rnf228, ENSMUSG00000100562, Gm37645, Gm47791, Gm28942, Agfg1, ENSMUSG00000093782, ENSMUSG00000113973, Mir6353, Dner, Mir5126, Gm28100,
2810459M11Rik, Psmd1, B3gnt7, Gm28626, ENSMUSG00000101328, Ptma, Pde6d, Nppc, Gm37017, Gm37447, Ecel1, Neu2, Dnajb3, Glrp1, ENSMUSG00000101662, Ackr3, Mlph, Espnl, Gm17090, Erfe, ENSMUSG00000100253, Gm28381, Ift54, Gm37036, Hdac4,
Kif1a, Farp2, Gal3st2c, Gm7891, 1810006J02Rik, Gm28404, Gm37779, Serpinb3a, Gm15391, Gm24553, Serpinb2, Gm15389, Dsel, Tfcp2l1, Gli2, Ptpn4, Gm17973, Cfap221, Tmem37, ENSMUSG00000101275, Mgat5, Gm37510, ENSMUSG00000101535, Cxcr4, Gm16081,
Gm37283, Gm29427, Yod1, Gm25549, Fam72a, Klhdc8a, Tmcc2, Pik3c2b, Gm8596, Gm37368, Chit1, Tmem183a, ENSMUSG00000101955, Syt2, Lgr6, Elf3, Shisa4, Gm28277, Cacna1s, Ascl5, Inava, Gm24086, Nr5a2, Gm26930, 2310009B15Rik,
Crb1, Gm34816, Cfh, Gm37777, Gm25663, Rgs2, ENSMUSG00000077516, ENSMUSG00000096851, Gm37671, Gm47995, Gm38238, Nmnat2, Gm46246, Gm37669, Gm29291, Gm25336, Gm29282, Ier5, BC034090, Tdrd5, ENSMUSG00000103705, Nphs2, ENSMUSG00000087093, Gm36975, Gm37634,
Tnfsf18, Fasl, 4930558K02Rik, Mir199a-2, Dnm3os, Dnm3, ENSMUSG00000066752, Mettl18, Firrm, Sell, Gm37184, Gm38210, ENSMUSG00000105249, Rcsd1, Gm16565, Cd247, Ildr2, ENSMUSG00000091393, ENSMUSG00000103400, Gm37982, Nos1ap, Olfml2b, ENSMUSG00000096547, Gm26110, Tomm40l,
Ppox, Klhdc9, Nectin4, F11r, Gm9765, Gm7804, Cfap45, Fcer1a, Aim2, Ifi209, Gm18752, Gm7871, Ifi207, Ifi211, Or10aa3, Gm37706, Gm26801, ENSMUSG00000101746, Spmip3, 4930527J03Rik, ENSMUSG00000104520, Gm37033, Gm37768, H3f3a, H3f3aos,
Gm18036, Dnah14, Enah, Trp53bp2, ENSMUSG00000073482, ENSMUSG00000102234, Gm8197, Susd4, Gm37542, Gm37986, Mtarc1, Gm34882, Gm52958, Slc30a10, Gm38155, Prox1, Prox1os, Gm23153, ENSMUSG00000106474, Gm31373, ENSMUSG00000097845, Gm38188, Batf3, Atf3, Gm37432,
ENSMUSG00000103653, Kcnh1, ENSMUSG00000100872, Gm38118, Gm37942, Camk1g, Mir29b-2, Mir29c, Cd46, Cr2, Gm3318, Ppp1r14c, Oprm1, Cnksr3, Gm21321, Gm30906, Sash1, Samd5, Gm31904, Gm48324, Gm48697, Gm32172, Gm48854, Adgrg6, ENSMUSG00000111888,
Gm47768, Ect2l, Arfgef3, Gm32926, Gm33056, ENSMUSG00000110958, Map7, Gm48651, ENSMUSG00000111006, ENSMUSG00000111227, Gm23839, Raet1d, Slc2a12, Gm47634, Eya4, Slc18b1, Arg1, ENSMUSG00000112758, Gm47830, Gm8681, Ptprk, Themis, Rspo3, ENSMUSG00000088600, Tpd52l1,
Gm47704, Calhm6, Gm47485, ENSMUSG00000111753, Hdac2, Tube1, Fam229b, Rev3l, Mfsd4b2, ENSMUSG00000111620, Slc16a10, ENSMUSG00000038491, Mettl24, Smpd2, Ppil6, Ccdc162, Cep57l1, Sesn1, Sobp, 9030612E09Rik, F930017D23Rik, Rpl26-ps1, Gm47927, 4933404K13Rik, Gm35028,
Gm48061, Gm5950, Grik2, Gm48123, Sim1, Gja1, Hsf2, 4930467K11Rik, Gm53043, Oit3, Spock2, ENSMUSG00000077090, Chst3, Tbata, Pald1, Nodal, Gm48086, Npffr1, Gm28447, Ppa1, Neurog3, Supv3l1, 4930507D05Rik, Gm48353, Sirt1,
Gm7530, 1110002J07Rik, Gm26576, Egr2, ENSMUSG00000074999, 4930563J15Rik, ENSMUSG00000112619, Zfp365, ENSMUSG00000112793, Cabcoco1, Tmem26, A930033H14Rik, Ank3, Slc16a9, Gnaz, Gm48148, Ggt5, ENSMUSG00000055872, Mmp11, Chchd10, Pcbp3, Slc19a1, Col18a1, Krtap10-21, Krtap10-29,
Gm47976, ENSMUSG00000112842, ENSMUSG00000055704, Slc1a6, Gm47015, Bsg, Plppr3, Elane, ENSMUSG00000111897, Cfd, Onecut3, Gm49322, ENSMUSG00000090230, Mir1191b, Celf5, ENSMUSG00000076228, Gm16106, Tle5, Tle2, Gm15917, Glt8d2, Gm47561, 1700028I16Rik, Eid3, 4930463O16Rik,
ENSMUSG00000111514, Ckap4, Gm25657, Gm38575, Gm47362, Gm47363, Syn3, Ascl1, Gm48195, Gm48307, Sycp3, Nr1h4, Slc17a8, Hal, Ntn4, Usp44, Gm18391, Gm29684, Gm33981, ENSMUSG00000111923, Gm48884, ENSMUSG00000096586, Pawr, Zdhhc17, 4933440J02Rik,
ENSMUSG00000112430, Gm19005, Gm20758, Glipr1l3, Lgr5, Ptprr, ENSMUSG00000112242, Cpm, ENSMUSG00000112711, ENSMUSG00000098162, ENSMUSG00000112716, Msrb3, ENSMUSG00000086522, Wif1, Tbc1d30, Gm35696, Gm50454, Sros1, Gm47862, Lrig3, Kif5a, Inhbe, Coxfa4l2, Rdh1, Rdh16f1,
Atp5f1b, ENSMUSG00000111947, Gm23241, Cnpy2, Smarcc2, Mir8105, Gm9182, Gm26876, Rab5b, Gm18755, Gm31793, ENSMUSG00000087111, Gm11944, ENSMUSG00000088519, Pla2g3, Gm11951, Mtfp1, Rnf215, Ewsr1, Rhbdd3, Tmed4, H2az2, ENSMUSG00000084280, Nacad, Gm11982,
Tns3, Hus1, Gm11992, Sun3, Spmip7, Cobl, Egfr, Gm12022, Gm12036, Lgalsl, Gm23582, Gm12052, Gm12053, ENSMUSG00000082576, Zrsr1, ENSMUSG00000085665, Gm12066, Mir6372, ENSMUSG00000065889, Gm12092, Rtn4, ENSMUSG00000083990, Gpr75, ENSMUSG00000085772, Gm12107,
Il9r, Efcab9, Kcnip1, 4930469K13Rik, ENSMUSG00000085090, ENSMUSG00000064577, Gm12124, Fbll1, Wwc1, Tenm2, Gabra1, Pttg1, ENSMUSG00000045877, ENSMUSG00000082614, Il12b, Gm12160, Adam19, Nipal4, Timd4, Sgcd, Gm5431, ENSMUSG00000082116, Or2v2, ENSMUSG00000081791, Cnot6,
ENSMUSG00000092894, Gfpt2, Phykpl, Jade2, 9530068E07Rik, Gdf9, ENSMUSG00000049427, Sowaha, ENSMUSG00000054450, Gm17334, Slc22a21, P4ha2, ENSMUSG00000036045, Acsl6, ENSMUSG00000084212, Anxa6, Glra1, 4933424L21Rik, Gm12246, Gm5038, 4930438A08Rik, Rnf187, ENSMUSG00000093572, Prss38, Gm15755,
Zfp867, Or2b11, ENSMUSG00000098502, Mir6921, Gm12265, Map2k3, Map2k3os, Aldh3a1, Zswim7, Ttc19, ENSMUSG00000081340, Gm12949, Cenpv, ENSMUSG00000085748, ENSMUSG00000085532, ENSMUSG00000085113, Map2k4, Tmem220, C78197, Mir6406, Mfsd6l, Myh10, Odf4, Aloxe3, Kcnab3os,
Rnf227, Tmem88, Kdm6b, Atp1b2, Sox15, ENSMUSG00000081333, Chrnb1, Tmem95, Ybx2, Gabarap, Mir7115, Cxcl16, Zmynd15, Rpl23a-ps2, Gm48818, Gm23226, Slc13a5, ENSMUSG00000086951, Smtnl2, Ctns, Trpv3, Rap1gap2, Ccdc92b, ENSMUSG00000093164, Rps12-ps19,
Serpinf1, Gm12336, Rilp, Scarf1, Doc2b, Rph3al, Gm12341, ENSMUSG00000024205, Bhlha9, ENSMUSG00000088913, Ankrd13b, Abhd15, Nufip2, Gm11192, Slc46a1, Sarm1, Nos2, Cdk5r1, Gm11417, ENSMUSG00000109297, Ccl7, Ccl12, Tmem132e, Slfn1, Slfn4,
Rasl10b, Taf15, Wfdc21, ENSMUSG00000085235, Hnf1b, Lhx1os, Bcas3os1, Mir5110, Bcas3os2, Tbx2, 2610027K06Rik, ENSMUSG00000069785, Gm11443, Med13, Tubd1, Rps6kb1, Gdpd1, Ppm1e, ENSMUSG00000099291, ENSMUSG00000104856, Rnf43, Tspoap1, Or4d1, Gm15892, Akap1,
Gm11496, Nog, ENSMUSG00000077706, Tob1, Ankrd40, Mycbpap, ENSMUSG00000089404, Itga3, Dlx4os, Fam117a, Gm11521, Nxph3, ENSMUSG00000087117, Sp6, Gm11573, Gm11572, Spmap1, ENSMUSG00000082715, Arl5c, Gm20644, Ppp1r1b, Tcap, Pnmt, Gm25106, Ikzf3,
Zpbp2, Ormdl3, Lrrc3c, Csf3, Gjd3, Krt20, Krt23, Krtap4-22, Krtap16-1, Gm12348, Fkbp10, Mir7116, Kat2a, ENSMUSG00000089049, Cavin1, Ezh1, Ramp2, Ifi35, Rnd2, Cd300lg, Ppy, Gm11627, Ccdc43, C1ql1, Mir6931,
Rprml, Wnt9b, Mrc2, LOC115487808, Tanc2, Ace, Kcnh6, Tcam1, Prr29, Gm11706, Pitpnc1, ENSMUSG00000087184, Gm11656, Axin2, Rgs9, Wipi1, Gm11697, Abca6, Sox9, 4732490B19Rik, Sstr2, Gpr142, Btf3-ps13, Gm11699, ENSMUSG00000089544,
Slc16a5, Nup85, Mif4gd, Itgb4, Trim47, Mrpl38, Srp68, Gm11742, Ube2o, Snord1a, Snord1b, St6galnac2, Gm11732, Gm11724, Tha1, Dnah17, Cbx4, Gm11762, ENSMUSG00000104657, Myadml2, Myadml2os, Tex19.1, Narf, Fn3krp, Fn3k,
Kif3c, Efr3b, Adcy3, ENSMUSG00000112829, ENSMUSG00000084597, Mfsd2b, Slc7a15, Sdc1, ENSMUSG00000096940, Mir6387, Ntsr2, Greb1, Gm36495, Gm48290, Hpcal1, 5730507C01Rik, ENSMUSG00000113570, Gm48667, Gm48693, ENSMUSG00000114129, Gm49700, Gm21989, ENSMUSG00000116627, Gm19196, Gm47385,
Grhl1, Klf11, Cys1, Gm17746, Rnf144a, Mir6538, Cmpk2, Gm48100, Lamb1, Gm47948, Gm24922, Hdac9, Gm48369, Gm19046, Dgkb, Gm17056, Immp2l, ENSMUSG00000112795, Gm48181, Gm15902, Nova1, Coch, ENSMUSG00000112412, ENSMUSG00000070192, Gm35818,
Gm40884, Cfl2, ENSMUSG00000113209, Gm27014, Gm24296, Nkx2-1, C87198, Pax9, Prpf39, Mdga2, Gm26256, Pole2, Gm47545, Nemf, Gm46355, ENSMUSG00000113707, Dact1, Gm47556, Daam1, Gpr135, Rtn1, Six4, Gm33929, Gm29587, Sgpp1,
Esr2, AI463170, Gm47218, Arg2, Zfyve26, Gm47752, Gm47767, Gm26796, Ccdc177, Smoc1, Slc8a3, Ttc9, ENSMUSG00000064714, Gm48242, Dpf3, Acot2, Acot1, Acot4, ENSMUSG00000113475, Acot3, Gm40474, Acot5, Gm47447, Entpd5, Bbof1,
Vrtn, Gm48573, D030025P21Rik, Gm17193, Prox2, Gm46369, Zc2hc1c, Flvcr2, Tgfb3, Gm48008, Angel1, Zdhhc22, Gm6566, Noxred1, Ism2, Gm8634, Gm48564, Ston2, ENSMUSG00000064412, Flrt2, ENSMUSG00000113102, Eml5, Gm47109, 4930474N09Rik, 1700064M15Rik,
Gm47208, Gm47207, Gm47206, Kcnk13, Gm48382, Gm48381, ENSMUSG00000097160, Ccdc88c, Ppp4r3a, D130020L05Rik, Tc2n, Fbln5, Gm45777, Ifi27l2a, ENSMUSG00000101862, Serpina3g, Serpina3h, Gsc, ENSMUSG00000114826, Clmn, Mir3069, Gm47672, Gm19554, Bcl11b, Ccdc85c,
Slc25a29, ENSMUSG00000098709, Mir3071, Mir434, Mir432, Mir136, Mir543, Mir666, Exoc3l4, Klc1, ENSMUSG00000113926, Mir203, Adss1, Zbtb42, Crip1, Ighj2, Ighj1, Ighd4-1, ENSMUSG00000094134, Ighv11-2, Ighv9-3, Ighv14-4, ENSMUSG00000103254, ENSMUSG00000103290, ENSMUSG00000102315,
ENSMUSG00000102281, ENSMUSG00000095130, Ighv1-49, ENSMUSG00000095204, Ighv1-53, ENSMUSG00000094087, Ighv1-69, ENSMUSG00000105605, Ncapg2, D430020J02Rik, ENSMUSG00000101814, Rapgef5, Sp8, ENSMUSG00000096107, ENSMUSG00000080562, Gm46401, Dip2c, ENSMUSG00000088609, Chrm3, Gm47405, Mtr, Gm48017, ENSMUSG00000113432, Gm5628, Amph,
Trgv3, Gm18131, Sfrp4, Or2w1b, H2ac13, H2bc13, H2ac14-ps, ENSMUSG00000105238, H2bc14, H2ac15, H2bc15, ENSMUSG00000105580, H2bc22, H2ac22, ENSMUSG00000106281, H4c17, ENSMUSG00000105256, Gm11290, H2bc12, H2ac12, H2bc11, H2ac10, ENSMUSG00000105109, H3c3, H2bc3,
H2ac5-ps, ENSMUSG00000106595, H2ac4, ENSMUSG00000106203, H3c2, H3c1, Trim38, Slc17a3, Irf4, Gm48073, Serpinb1a, Serpinb9b, ENSMUSG00000113726, 1110046J04Rik, Tubb2a, Gm47076, Tubb2b, Pxdc1, Gm15908, Eci3, Gm40910, Gm48703, Gm48706, Rpp40, Gm48746,
Gm48763, Gm47711, Ly86, Gm47731, Gm47753, Gm47754, Ssr1, ENSMUSG00000114525, ENSMUSG00000114491, Mak, Gcm2, ENSMUSG00000114247, Smim13, Gm26877, Gm48569, ENSMUSG00000085759, Gm10790, ENSMUSG00000100071, Gfod1, Gm7214, Rnf182, Cd83, ENSMUSG00000113458, Dtnbp1, ENSMUSG00000113553,
Gm34466, Gm24620, Nhlrc1, Dek, ENSMUSG00000114681, Id4, Wnk2, Gm47977, 4930518P08Rik, Nxnl2, ENSMUSG00000091383, ENSMUSG00000106200, Shc3, Diras2, Gm2762, ENSMUSG00000025867, Simc1, F12, Prr7, Dbn1, Neurog1, Gm10782, Smim32, Klhl3, 1700066J03Rik,
Gm48432, Gm48441, Gm35333, Gm3604, ENSMUSG00000095876, ENSMUSG00000113473, Fbp1, ENSMUSG00000102282, Prxl2c, ENSMUSG00000110393, Zfp455, Zfp595, Gm48894, Zfp273, ENSMUSG00000051805, ENSMUSG00000113790, 1700100L14Rik, Ice1, Nkd2, Tppp, Gm15912, Slc9a3, Ahrr, Lrrc14b, Pcsk1,
ENSMUSG00000081816, Rhobtb3, Gm31219, Nr2f1, Gm49375, Gm4813, Gm48566, Hapln1, Rasgrf2, Ankrd34b, Jmy, Gm47216, Scamp1, Gm32351, ENSMUSG00000118436, Fam169a, Gm48881, ENSMUSG00000114425, Foxd1, Gm37425, ENSMUSG00000114414, Zfp366, Serf1, ENSMUSG00000097022, Naip1,
Gm54655, Trappc13, Trim23, Shld3, Shisal2b, Gm24527, Elovl7, ENSMUSG00000114775, ENSMUSG00000085204, ENSMUSG00000114361, ENSMUSG00000114536, Mtrex, Dhx29, Ccno, Mir449c, Cdc20b, ENSMUSG00000114659, Snx18, 4930544M13Rik, 4930467J12Rik, Hcn1, ENSMUSG00000114369, Tcstv6a, Tcstv4, Gm3264,
Flnb, Acox2, ENSMUSG00000089785, Gm48603, ENSMUSG00000114586, ENSMUSG00000114419, Gm47797, ENSMUSG00000084722, Gm48321, Gm21738, Nid2, Gm48283, Kcnk5, Chchd1, ENSMUSG00000097577, Vcl, Dusp13b, Gm18276, Rps24, ENSMUSG00000089887, Gm47906, Zmiz1, Gm47921, ENSMUSG00000098609, 4933413J09Rik,
Il17rd, Ccdc66, Erc2, Chdh, Cacna1d, Gm49791, Gm49030, ENSMUSG00000115745, Gprin2, Gm49032, Cdhr1, Prxl2a, Dydc1, Gm17153, Gm17173, Gm15765, ENSMUSG00000082475, Gm48917, Mir378c, Gm49189, Atg14, Gm49303, ENSMUSG00000021846, Gm49307, Gm49120,
Osgep, Apex1, Pnp2, ENSMUSG00000115312, Rnase10, Rnase11, Rnase2a, Slc39a2, Ndrg2, Tppp2, Gm26328, Or10g1b, Or4e2, ENSMUSG00000076760, Trav7-1, Trav16d-dv11, ENSMUSG00000106481, Trav6n-6, Trav11n, Trav16n, Trav13-2, ENSMUSG00000105090, Trdj1, Trdd2, Traj42,
Traj41, ENSMUSG00000105501, 4931414P19Rik, Mir686, ENSMUSG00000040840, Gm49130, Myh6, Mir208b, Gm17428, ENSMUSG00000093452, Jph4, Emc9, Ltb4r1, Mcpt-ps1, Gm48934, Mcpt1, Ctsg, Gzme, Gzmd, Gzmb, Atp12a, Rnf17, Gjb2, Phf11d, Gm18073,
Shisa2, ENSMUSG00000021983, 1700109G14Rik, Gm49298, Spryd7, Dleu7, Fam124a, ENSMUSG00000084465, Defb47, Pinx1, Sox7, Prss52, 4930471C04Rik, Mir124a-1hg, Mir124a-1, Mir3078, Kif13b, Gm26225, Pbk, ENSMUSG00000114618, ENSMUSG00000057913, ENSMUSG00000114697, ENSMUSG00000080432, Mir6539, Nefm,
Tnfrsf10b, Ppp3cc, Lgi3, Mlnr-ps, Gm41206, Cysltr2, Nudt15, Gm49165, Gm49164, Rubcnl, Rps2-ps6, 1700108F19Rik, Enox1, Gm4632, Rgcc, Mtrf1, Olfm4, Gm32455, Gm49061, Gm25115, ENSMUSG00000115664, Gm49199, Gm9275, Klf5, Gm49218,
ENSMUSG00000095037, Mycbp2, Rbm26, Gm37495, Mir17hg, Gpc5, Mir6391, Rap2a, Gm33299, Dock9, Clybl, Zic2, 2610035F20Rik, Selenop, Ghr, Prkaa1, ENSMUSG00000114998, Fyb1, Gm48996, Marchf11, Fbxl7, ENSMUSG00000115543, Ankrd33b, Gm49214, Gm32618,
Mtdh, Matn2, Erich5, Nipal2, Osr2, ENSMUSG00000115829, Gm48961, Fbxo43, Gm23754, Rnf19a, ENSMUSG00000115834, ENSMUSG00000080408, ENSMUSG00000084316, Gm41307, Gm33251, 9330182O14Rik, ENSMUSG00000097805, Aard, Klhl38, Mtss1, Zfp572, 4930402D18Rik, Gm49498, Gm37947, Pvt1,
ENSMUSG00000098998, ENSMUSG00000093695, ENSMUSG00000115752, Gm17035, Mroh5, Lynx1, ENSMUSG00000116380, Gm5960, Ly6c2, Ly6a2, Zfp41, Naprt, Mir1942, ENSMUSG00000088128, Grina, Cyc1, Dgat1, Adck5, Gm49413, Gpt, ENSMUSG00000095245, Cacng2, ENSMUSG00000092375, Pvalb, ENSMUSG00000115854,
Il2rb, ENSMUSG00000068226, ENSMUSG00000116260, Elfn2, Cdc42ep1, Mir6955, ENSMUSG00000084864, Pdxp, Gcat, Csnk1e, Sun2, Gm16576, Cbx6, Npcd, ENSMUSG00000116125, Pdgfb, Mgat3, Ndufb11b, Cenpm, Pheta2, Gm29019, A4galt, Sult4a1, Gm49513, Parvb,
Wnt7b, Tafa5, 1810021B22Rik, Trabd, Mapk12, Mir6958, Dennd6b, Ppp6r2, Cpne8, Lrrk2, ENSMUSG00000109770, Prickle1, ENSMUSG00000116058, 4833422M21Rik, Gm41392, Snora2b, Wnt10b, Gm49449, Prph, Troap, Gm34284, ENSMUSG00000095635, ENSMUSG00000037438, 1110013H19Rik, Slc4a8,
Acvr1b, Krt80, Gm35853, Eif4b, Rarg, Npff, Mir615, D930007P13Rik, Copz1, Itga5, Mefv, Gm15885, Glis2, Ppl, Abat, Hapstr1, ENSMUSG00000068674, Gm11172, Gm26822, ENSMUSG00000115911, Tnfrsf17, ENSMUSG00000098652, Snai2, Ypel1, 2610318N02Rik,
Mir130b, Mir301b, Gm24927, Slc7a4, ENSMUSG00000116777, Fam246a, Dgcr2, Gm20518, Vpreb1b, Rtn4r, Zdhhc8, Gnb1l, Rtl10, ENSMUSG00000097945, A930003A15Rik, ENSMUSG00000099233, Gm49598, Cyp2ab1, Ece2, Chrd, Thpo, Gm9697, Ephb3, Gm49607, Liph,
ENSMUSG00000068487, Ahsg, Gm49624, BC106179, Masp1, Gm45338, Gm4521, P3h2, Fgf12, 4632428C04Rik, 9030404E10Rik, Tmem44, Fam43a, Gm49757, Gm49756, ENSMUSG00000087605, ENSMUSG00000116617, Gm49695, Tnk2os, Gm26769, Lmln, Slc12a8, 1600019K03Rik, Stfa2l1, Cstdc4,
ENSMUSG00000096627, Gm6815, Gm10913, Csta3, ENSMUSG00000096823, Stfa1, ENSMUSG00000096186, Cstdc6, Cstdc5, Gm15845, ENSMUSG00000094639, ENSMUSG00000079595, ENSMUSG00000095033, Stfa2, Gm49652, Stfa3, Fbxo40, Gpr156, Upk1b, Lsamp, Zbtb20, Gm49734, Sidt1, Cfap44, Boc,
Cd200r2, Cd200r3, Ccdc80, ENSMUSG00000062284, Gcsam, BC016579, Gm49771, Bbx, Gm26369, Tmem45a, Gm15839, Filip1l, ENSMUSG00000104456, Gm20942, Stx19, Chmp2b, 4930578N18Rik, Gm45029, Mir99ahg, Gm11146, Gm49603, ENSMUSG00000084671, ENSMUSG00000116888, ENSMUSG00000084746, Mir155,
ENSMUSG00000088249, Gm49226, Adamts5, Gm32865, Rpl31-ps4, Gm22808, Hunk, Ifngr2, Tmem50b, 1700048M11Rik, Rcan1, Clic6, ENSMUSG00000098983, Gm49617, Ripply3, ENSMUSG00000089814, 1600002D24Rik, B3galt5, ENSMUSG00000117000, Dscam, Mx2, Ripk4, Gm4829, ENSMUSG00000116838, Gm49780,
Zdhhc14, Dynlt1a, Tagap1, Rnaset2b, Gm49721, Gpr31a, Ccr6, 6530411M01Rik, Gm49962, C030013G03Rik, Slc22a3, Airn, Igf2r, ENSMUSG00000089525, Mas1, Mrgprh, ENSMUSG00000116718, ENSMUSG00000116940, Zfp820, Gm49935, Gm53023, Prss41, Prss32, Tbc1d24, Mlst8,
Caskin1, Rab26, ENSMUSG00000117423, Tbl3, Hs3st6, Hagh, Baiap3, Prss34, Tpsab1, Tpsb2, Msln, Haghl, Metrn, Gm50367, Fbxl16, Mir3082, Neurl1b, Gm50274, Gm50275, Gm10505, Gm16005, Rps2-ps9, Clpsl2, Lhfpl5, Pnpla1,
1700030A11Rik, Pxt1, Gm49868, Trp53cor1, Mir7667, Btbd9, Gm50240, ENSMUSG00000117786, ENSMUSG00000089622, Pde9a, Pknox1, ENSMUSG00000093323, Gm50455, Ephx3, Akap8l, Cyp4f14, Zfp101, Angptl4, Cd320, H2-K2, H2-K1, Hsd17b8, Gm50335, Tap2, Gm20496,
H2-Eb2, Ager, Prrt1, Tnxb, Mir6972, Slc44a4, 1110038B12Rik, Hspa1b, Ltb, Mir6973a, Gm25128, H2-Q10, Vars2, ENSMUSG00000092219, ENSMUSG00000087443, ENSMUSG00000098716, 2310061I04Rik, Gm20508, H2-T23, H2-T13, 2410017I17Rik, H2-T7, ENSMUSG00000092374, ENSMUSG00000092240, Gm20545

Transcription factor: Fli1 (Fli1 proto-oncogene, ETS transcription factor)
